Pathway: BIOCARTA_ETC_PATHWAY
Species: Homo sapiens
Database: MSigDB C2, Enrichment Map gene sets

Genes (10):
ATP5F1A GPD2 RNF113A SDHA SDHB SDHC SDHD SLC25A4 SLC25A6 UQCRC1
